Organism: Homo sapiens
Source: miEAA, miRTarBase mature

microRNAs (1):
hsa-miR-24-3p

microRNA set: VPS25
